# potassium:proton antiporter activity (GO:0015386)

Organism: Caenorhabditis elegans
Source: WormEnrichr library Coexpression Predicted GO Molecular Function 2018
Set type: genes predicted for the term from their co-expression with genes already linked to it

Genes (116):
acox-1.4, kin-2, kcc-2, dnbp-1, lev-11, sdha-1, hex-2, C05C8.7, lin-18, gpa-17, fut-1, mct-4, inx-16, ads-1, C38H2.2, pcp-3, mct-3, C14H10.3, C18B2.5, bar-1, sma-10, gba-1, bli-3, vha-11, gon-1,
csq-1, Y32F6A.4, mlk-1, eps-8, fshr-1, mrp-1, fut-8, nhr-8, T04B8.5, nkb-3, sma-5, hmit-1.3, pcp-2, daf-12, cpna-1, bre-1, R07E3.1, mxl-3, kin-29, atgp-1, pan-1, alh-3, fard-1, tax-6, inx-13,
egl-44, F13D11.4, Y32F6B.1, pept-1, cpz-2, mbl-1, ctsa-2, B0303.11, C26B9.5, vha-16, blmp-1, F56F10.1, ges-1, kgb-1, haf-9, ace-2, ZC190.4, vglu-2, klp-4, ctsa-3.1, gsnl-1, ugt-17, kcc-1, egl-15, unc-82,
vha-5, zipt-2.1, T16G12.1, pgp-3, dlk-1, K02G10.5, trak-1, got-1.2, nep-2, zipt-13, unc-53, exc-15, glt-1, dapk-1, F54D1.6, cest-26, gly-5, Y16B4A.2, nhl-1, dhcr-24, unc-43, asb-2, tdo-2, pcp-1, Y47G6A.5,
mca-2, bcat-1, itr-1, ptc-3, AC3.5, pcp-4, best-14, pept-3, haf-4, gcp-2.1, vha-6, inx-15, inx-12, saeg-1, abt-4, soc-2
